Relations of Saccharomyces cerevisiae MRX10 in curated interaction databases, through Pathway Commons

MRX10 interacts with CCR4 (BioGRID) [PMID 29158339].